Disease: Gitelman syndrome
Species: Caenorhabditis elegans
Database: Alliance of Genome Resources disease annotations
Description: A renal tubular transport disease that is has material basis in mutations in genes that produce proteins involved in the kidneys' reabsorption of salt (sodium chloride or NaCl) from urine back into the bloodstream, thus impairing the kidneys' ability to reabsorb salt, leading to the loss of excess salt in the urine (salt wasting).
Identifier: DOID:0050450
Synonyms: familial hypokalemia hypomagnesemia; Gitelman's syndrome; GTLMNS; potassium and magnesium depletion; primary renotubular, hypokalemia-hypomagnesemia with hypocalciuria; SLC12A3-related condition
Parent terms: is a autosomal recessive disease; is a syndrome; is a renal tubular transport disease
Evidence codes: IEA electronic annotation

Associated genes (4):
- wnk-1 (Serine/threonine-protein kinase WNK): implicated via orthology, IEA based on Wnk4 (Mmu)
- nkcc-1 (Solute carrier family 12 member 1;Solute carrier family 12 member 9): implicated via orthology, IEA based on SLC12A3 (Hsa), Slc12a3 (Mmu)
- gck-3 (Germinal center kinase 3): implicated via orthology, IEA based on Stk39 (Mmu)
- clh-3 (Chloride channel protein;Chloride channel protein clh-3): implicated via orthology, IEA based on CLCNKB (Hsa)
